# regulation of signal transduction

Organism: Macaca mulatta
Source: Gene Ontology annotations
Aspect: biological process
Further genes annotated only to more specific terms: 2216
Evidence codes: IBA biological aspect of ancestor; IEA electronic annotation

Any process that modulates the frequency, rate or extent of signal transduction.

Genes annotated directly (1):
- NCLN (nicalin): involved in, IEA; IBA

Genes annotated directly: involved in, IEA (62):
GPC2, DAND5, PTEN, CNKSR3, CDK13, MGLL, SPRY1, RPGRIP1L, NLK, USP34, H9H5J9, PIP4K2B, LCMT1, PPP1R2, PIP5KL1, FAIM, HIC1, SPRY4, PTPN1, ERBB4, SPRED1, SALL3, IGBP1, UGCG, ITGB1BP1,
CSF2, LRRK2, USP47, WWOX, PPP1R2C, CCNK, SPRY3, PARK7, SALL1, GPC6, PHIP, LRRIQ1, TAX1BP3, GPC5, PIP5K1B, PINK1, RGS22, GPC4, CRK, CD3E, SPRED3, MFHAS1, PIKFYVE, SPRED2, PIP5K1A,
ERFE, GPC1, PRKCD, HTT, GPC3, FAF1, CNKSR2, NKX3-1, HIF1AN, ITGA3, ERBB2, SPRY2

Genes annotated directly: involved in, IBA (38):
- A0A5F8AJB8
- AFAP1 (actin filament associated protein 1)
- CILP2 (cartilage intermediate layer protein 2)
- CLXN (calaxin)
- DBNDD1 (dysbindin domain containing 1)
- DBNDD2 (dysbindin domain containing 2)
- DTNBP1 (dystrobrevin binding protein 1)
- GRK1 (G protein-coupled receptor kinase 1)
- GRK5 (G protein-coupled receptor kinase 5)
- GRK6 (G protein-coupled receptor kinase 6)
- GRK7 (G protein-coupled receptor kinase 7)
- GUCA1A (guanylate cyclase activator 1A)
- GUCA1B (guanylate cyclase activator 1B)
- GUCA1C (guanylate cyclase activator 1C)
- HPCA (hippocalcin)
- HPCAL1 (hippocalcin like 1)
- HPCAL4 (hippocalcin like 4)
- HSPBAP1 (HSPB1 associated protein 1)
- IGFBP7 (insulin like growth factor binding protein 7)
- IGFBPL1 (insulin like growth factor binding protein like 1)
- KAZALD1 (Kazal type serine peptidase inhibitor domain 1)
- KCNIP1 (potassium voltage-gated channel interacting protein 1)
- KCNIP2 (potassium voltage-gated channel interacting protein 2)
- KCNIP3 (potassium voltage-gated channel interacting protein 3)
- KCNIP4 (potassium voltage-gated channel interacting protein 4)
- KDM8 (lysine demethylase 8)
- LOC114669762
- LURAP1L (leucine rich adaptor protein 1 like)
- NCALD (neurocalcin delta)
- NCOA5 (nuclear receptor coactivator 5)
- NCS1 (neuronal calcium sensor 1)
- PPP6R1 (protein phosphatase 6 regulatory subunit 1)
- PPP6R2 (protein phosphatase 6 regulatory subunit 2)
- PPP6R3 (protein phosphatase 6 regulatory subunit 3)
- STRN (striatin)
- TYW5 (tRNA-yW synthesizing protein 5)
- VEPH1 (ventricular zone expressed PH domain containing 1)
- VSNL1 (visinin like 1)

Identifier: GO:0009966
Parent terms: is a regulation of cell communication; is a regulation of signaling; is a regulation of response to stimulus
Regulates: regulates signal transduction
Child terms with annotated genes: regulation of cytokine-mediated signaling pathway (110); signal complex assembly (2); regulation of G protein-coupled receptor signaling pathway (119); regulation of smoothened signaling pathway (55); regulation of Toll signaling pathway (4); regulation of Notch signaling pathway (65); regulation of abscisic acid-activated signaling pathway (1); positive regulation of signal transduction (1156); negative regulation of signal transduction (1001); regulation of signaling receptor activity (5); regulation of platelet-derived growth factor receptor signaling pathway (17); adaptation of signaling pathway (14); regulation of Wnt signaling pathway (252); regulation of vascular endothelial growth factor receptor signaling pathway (16); regulation of lipopolysaccharide-mediated signaling pathway (21); regulation of fibroblast growth factor receptor signaling pathway (17); regulation of insulin-like growth factor receptor signaling pathway (14); regulation of insulin receptor signaling pathway (45); regulation of antigen receptor-mediated signaling pathway (60); regulation of neurotrophin TRK receptor signaling pathway (6); regulation of Fc receptor mediated stimulatory signaling pathway (6); regulation of growth hormone receptor signaling pathway (5); regulation of pattern recognition receptor signaling pathway (170); regulation of transmembrane receptor protein serine/threonine kinase signaling pathway (171); modulation of excitatory postsynaptic potential (18); modulation of inhibitory postsynaptic potential (1); extracellular regulation of signal transduction (1); regulation of glutamate receptor signaling pathway (8); regulation of vascular endothelial growth factor signaling pathway (23); regulation of ERBB signaling pathway (55); regulation of ephrin receptor signaling pathway (1); regulation of Fas signaling pathway (3); regulation of sphingolipid mediated signaling pathway (1); regulation of hepatocyte growth factor receptor signaling pathway (5); regulation of intracellular signal transduction (1501); regulation of glucose mediated signaling pathway (3); regulation of neuronal signal transduction (1); regulation of receptor signaling pathway via STAT (57); regulation of postsynapse to nucleus signaling pathway (1); regulation of CD40 signaling pathway (4); regulation of integrin-mediated signaling pathway (13); regulation of apoptotic signaling pathway (228); regulation of semaphorin-plexin signaling pathway (1)
